Gene list: PMC5798892-41421 2017 3 MOESM7 ESM.xlsx-TM KO Vs WT-Supplementary Table S2-2 Up- And Downregulated Genes In ATF6 Cells Relative To ATF6 Cells In The Presence Of TM Early Passage
Species: Homo sapiens
Database: Enrichr library Rummagene signatures
Study: PMC5798892
Set type: gene sets mined from supplementary tables of open-access papers
Resource: https://rummagene.com/

Labelled up (710):
ABCA3, ABCA5, ABCB6, ABCC1, ABCC3, ABCC9, ACKR3, ACP5, ACSF2, ACTG2, ADA, ADAM12, ADAMTS1, ADAMTS15, ADAMTS5, ADGRA2, ADGRL2, ADPRM, ADTRP, AGXT, AHDC1, AKR1C1, AKR1C2, AKR1C3, AKR1C4,
ALDOC, ALPK2, ALPL, ALX1, AMDHD2, AMIGO2, AMIGO3, ANGPT1, ANGPTL1, ANO3, ANXA6, AOX1, APBB1IP, APLP2, APOD, APOE, APOL6, APP, ARHGDIB, ARID5B, ARMC6, ARTN, ASPNAT, ATF6, ATF7IP2,
ATP13A1, ATP2A2, ATP6V0D2, ATP6V1B2, ATP6V1C2, ATP8B2, AUTS2, AVPI1, B3GALNT1, BAHCC1, BAMBI, BCL2L11, BEX1, BEX2, BIRC3, BNIP3, BST1, C1R, C1S, CABLES1, CABLES2, CADM1, CADPS2, CALR, CANX,
CCBE1, CCDC136, CCDC80, CCN2, CCNG2, CCNL1, CCNO, CCPG1, CD2, CD9, CDC42EP2, CDCP1, CDH11, CDH15, CDH2, CDH4, CDH6, CDHR1, CEACAM19, CELF2, CELSR1, CEMIP, CENPF, CENPM, CERS1,
CFAP251, CFH, CFI, CHI3L1, CHSY3, CILP2, CISD2, CISH, CKAP4, CLU, CNN1, CNTN4, CNTNAP2, COL11A1, COL12A1, COL16A1, COL18A1, COL1A1, COL22A1, COL2A1, COL3A1, COL4A1, COL4A2, COL4A5, COL5A1,
COL5A2, COL6A1, COL6A2, COL6A3, COL7A1, COL8A2, COL9A2, COLEC12, COMP, COPRS, CORO1A, CPA4, CPE, CPEB1, CPED1, CPNE7, CPVL, CPXM1, CPZ, CRABP1, CRABP2, CRELD1, CRELD2, CRHBP, CRISPLD1,
CRLF1, CSDC2, CSGALNACT1, CSRP1, CTSK, CXCL1, CXCL12, CXCL2, CXCL3, CXCL5, CXCL6, CYB561, CYP1B1, CYP27A1, DACT1, DAPK1, DCBLD1, DCN, DDIT4L, DERL3, DHCR24, DHRS2, DIPK2A, DIRAS1, DIRAS2,
DLK1, DLX3, DNAJB11, DNAJC1, DNAJC12, DNAJC15, DNAJC3, DNAJC6, DNER, DOK3, DOK6, DPP4, DPYSL2, DRAM1, DSC3, DSEL, DSG2, DUSP3, DUSP6, ECHDC3, EDEM1, EDEM3, EDIL3, EDNRB, EFNA5,
EFNB2, EGR1, ELL3, ELN, EMILIN1, EMILIN2, EMP1, EMX2, ENG, ENO2, ENPP1, ENTPD7, EPB41L3, EPB41L4B, EPHB3, ERAP1, EREG, ERO1A, ERO1B, EXOSC6, EXTL1, EYA4, F2RL2, FAABTP, FAAH,
FABP3, FAM174B, FAM222A, FAP, FAT1, FAT3, FAT4, FBLN1, FBLN2, FBN1, FGF1, FKBP11, FKBP14, FLRT3, FOLR2, FOLR3, FOS, FOSB, FSD1L, FZD1, FZD7, G0S2, GAA, GAL3ST3, GASK1B,
GCH1, GDF10, GDF5, GDF6, GDPD3, GGT5, GJA1, GLG1, GLI2, GOLGB1, GOLIM4, GPC1, GPC6, GPNMB, GPX3, GRIPAP1, GRK3, GRM8, GSTM1, GSTM5, GSTO1, H2AC25, H2AC4, H2AC8, HAGHL,
HAPLN1, HAS2, HDAC9, HEG1, HERPUD1, HIC1, HIVEP2, HKDC1, HLX, HMCN1, HMGCS1, HMGN5, HMOX1, HOXA3, HOXB2, HOXB3, HRK, HSD17B7, HSP90B1, HSP90B2P, HSPA5, HTR2B, HTRA1, HTRA3, HYOU1,
ICAM1, ID1, ID2, ID3, ID4, IDUA, IER2, IFI30, IFI44L, IGF2R, IGFBP3, IGFBP5, IGFN1, IGSF1, IGSF3, IKBKE, IL21R, IL31RA, IL33R, IRF2BPL, IRF6, IRX3, ISLR, ISOC2, ITFG2,
ITGAV, ITGB3, ITGBL1, ITIH5, ITPR3, JARID2, JUN, KANK2, KATNBL1, KBTBD11, KCNC4, KCND1, KCNE4, KCNG1, KCNK1, KCNK3, KCNT2, KIRREL3, KLF4, KLHDC7B, KLHL4, KRT17, KRT19, KRT33A, KRT7,
KTN1, L1CAM, L3MBTL3, LAMA2, LAMA4, LAMA5, LAMB1, LAMB2, LBP, LCN9, LCP1, LDHA, LDLR, LGR4, LGR5, LHX8, LIF, LINGO2, LMNB1, LOXL3, LOXL4, LPCAT1, LRIG1, LRIG3, LRP1,
LRP5, LRP8, LRRC15, LRRC17, LRRC32, LRRC45, LRRN4CL, LSAMP, LTBP1, LTBP2, LTBP3, LTBP4, LTBR, LTK, LTO1, LUM, LYPD6, LYSET, LZTS1, MAB21L2, MAGT1, MAN1A1, MAN2B1, MANF, MAP3K13,
MAPK13, MARCKS, MAST4, MATN2, MCAM, MCTP1, MEGF6, MEIS1, MEIS2, MERTK, MEST, MFAP4, MFAP5, MICALL2, MIDN, MLPH, MMAA, MMP1, MMP13, MMP2, MMP9, MN1, MOXD1, MRC2, MSMO1,
MXRA8, MYADM, MYPN, N4BP2, NAV1, NECAB1, NEDD4L, NEDD9, NFKBIZ, NIBAN1, NID1, NLGN1, NOMO1, NOMO2, NOMO3, NOTCH3, NR2C2AP, NR4A2, NRG1, NRIP3, NSDHL, NT5DC3, NTMT1, NTRK3, NUCB1,
NUCB2, NUPR1, NYNRIN, OGT, OLAH, OLFML2A, OS9, OSR1, OSR2, P3H1, P3H4, PBX1, PC, PCBP3, PCDH1, PCDH10, PCDH17, PCDH18, PCDHB10, PCDHB13, PCDHB2, PCDHB8, PCDHB9, PCDHGB4, PCDHGB5,
PCSK1N, PCSK9, PDE12, PDGFD, PDGFRA, PDIA3, PDIA4, PDIA6, PDLIM3, PDRG1, PELI2, PER1, PFKFB4, PGAP1, PIEZO2, PIGA, PIK3IP1, PIM2, PKD2, PKDCC, PLA2G3, PLA2G4C, PLAC9, PLD3, PLEC,
PLIN2, PLPP3, PLPPR3, PNMA2, PNP, PODN, POSTN, PPFIA4, PPP1R3C, PRDM16, PRELID3A, PRG4, PRKCZ, PRNP, PROS1, PRSS12, PRUNE2, PSIP1, PTER, PTGER4, PTGES, PTGIS, PTK7, PTN, PTX3,
PUSL1, QPRT, RAB32, RAB9B, RAD23A, RAD9A, RASGRF2, RASSF1, RCN3, RELB, RENBP, REPS2, RGL1, RGS2, RHOQ, RIMS3, RIN2, RNASE4, RNF14, ROR2, RRAGD, RSPO3, S100A6, SAA1, SAA2,
SAMD11, SCG5, SCN9A, SDF2L1, SDK2, SECTM1, SEL1L, SEMA3D, SEMA7A, SERPINB2, SERPINB7, SERPINE2, SERPINF1, SERPINH1, SETX, SGCD, SGIP1, SH3RF2, SHCBP1, SHISA2, SHROOM3, SIPA1L2, SIX1, SIX4, SLC16A3,
SLC18A2, SLC1A4, SLC22A23, SLC25A4, SLC28A3, SLC29A1, SLC2A1, SLC35A2, SLC35E4, SLC38A10, SLC38A5, SLC39A4, SLC6A17, SLC6A6, SLC7A7, SLC7A8, SLITRK5, SLITRK6, SMAD3, SMAD6, SMOC1, SMYD3, SNCA, SNED1, SNRPN,
SNURF, SNX22, SOCS1, SOD2, SORCS2, SORD, SORL1, SP140, SP140L, SPHK1, SPOCD1, SPOCK1, SPON2, SPP1, SPRY1, SQOR, ST3GAL5, STARD4, STC1, STEAP1, STEAP1B, STEAP3, STK32A, STMN2, STRA6,
STRIP2, SULF1, SULF2, SUSD2, SV2A, SVEP1, SYNJ2BP, SYNPO, SYT1, SYVN1, TAFA5, TAGLN3, TCAF2, TCAF2C, TCF4, TENT5A, TFE3, TFPI, TGFA, TGFBI, TGM2, TGOLN2, THBD, THBS1, THSD4,
THSD7A, THY1, TIMP4, TJP2, TLCD2, TLE4, TMED7, TMED7-TICAM2, TMEM106A, TMEM119, TMEM130, TMEM131, TMEM165, TMEM41B, TMEM50B, TMEM71, TNC, TNFAIP2, TNFRSF11B, TNFRSF19, TNFRSF21, TNRC18, TNRC6B, TOX2, TPBG,
TPR, TRANK1, TRIB1, TRIM58, TRO, TSPYL2, TUBB3, TXNIP, TXNL4B, UGGT1, UGGT2, UNC5B, UPP1, VASN, VCAM1, WNT5A, ZBTB20, ZBTB46, ZC3H12A, ZCCHC9, ZFHX4, ZIC2, ZIC3, ZNF365, ZNF469,
ZNF486, ZNF506, ZNF585A, ZNF585B, ZNF608, ZNF679, ZNF703, ZNF722, ZNF735, ZNF804A
